Organism: Macaca mulatta
Source: Gene Ontology annotations
Aspect: biological process
Evidence codes: IBA biological aspect of ancestor; IEA electronic annotation

Genes annotated directly (3):
- MTPAP (mitochondrial poly(A) polymerase): involved in, IEA
- PNPT1 (polyribonucleotide nucleotidyltransferase 1): involved in, IBA; IEA
- SUPV3L1 (Suv3 like RNA helicase): involved in, IBA; IEA

Further genes annotated to more specific terms (6):
ANGEL2, HSD17B10, TRNT1, ELAC2, TRMT10C, ANGEL1

GO term: mitochondrial RNA 3'-end processing
Any process involved in forming the mature 3' end of an RNA molecule transcribed from a mitochondrial genome; occurs in the mitochondrion.
Identifier: GO:0000965
Parent terms: is a mitochondrial RNA processing; is a RNA 3'-end processing
Child terms with annotated genes: mitochondrial mRNA 3'-end processing (2); mitochondrial tRNA 3'-end processing (4)
